fatty acid oxidation
Escherichia coli K-12, Gene Ontology annotations

The removal of one or more electrons from a fatty acid, with or without the concomitant removal of a proton or protons, by reaction with an electron-accepting substance, by addition of oxygen or by removal of hydrogen.

Identifier: GO:0019395
Parent terms: is a fatty acid metabolic process; is a lipid oxidation
Child terms with annotated genes: fatty acid alpha-oxidation (1); fatty acid beta-oxidation (20)
Aspect: biological process
Evidence codes: EXP inferred from experiment

Genes annotated directly (1):
- fadK (medium-chain-fatty-acid--CoA ligase): acts upstream of or within, EXP PMID:12535077

Further genes annotated to more specific terms (20):
- caiA (crotonobetainyl-CoA reductase)
- caiD (crotonobetainyl-CoA hydratase)
- fadA (3-ketoacyl-CoA thiolase)
- fadB (multifunctional enoyl-CoA hydratase, 3-hydroxyacyl-CoA epimerase, Delta(3)-cis- Delta(2)-trans-enoyl-CoA isomerase, L-3-hydroxyacyl-CoA dehydrogenase)
- fadD (long-chain-fatty-acid--CoA ligase)
- fadE (acyl-CoA dehydrogenase)
- fadH (2,4-dienoyl-CoA reductase)
- fadI (3-ketoacyl-CoA thiolase FadI)
- fadJ (multifunctional 3-hydroxyacyl-CoA dehydrogenase/3-hydroxyacyl-CoA epimerase/enoyl-CoA hydratase FadJ)
- fadM (long-chain acyl-CoA thioesterase FadM)
- fixB (putative electron transfer flavoprotein FixB)
- oxc (oxalyl-CoA decarboxylase)
- paaF (putative 2,3-dehydroadipyl-CoA hydratase)
- paaG (putative ring 1,2-epoxyphenylacetyl-CoA isomerase (oxepin-CoA forming))
- paaH (3-hydroxyadipyl-CoA dehydrogenase)
- paaJ (beta-ketoadipyl-CoA thiolase)
- scpB (methylmalonyl-CoA decarboxylase)
- ydiO (putative acyl-CoA dehydrogenase YdiO)
- ydiR (putative electron transfer flavoprotein subunit YdiR)
- ygcQ (putative flavoprotein)
